# RMND1

Organism: Homo sapiens
Source: Enrichr library BioPlex 2017
Set type: proteins that physically interact with the named protein or belong to its complex
Resource: http://bioplex.hms.harvard.edu/

Genes (27):
C3AR1, CACNG4, CHST12, CHSY3, DDRGK1, DEFB104A, DNAJC1, FPR2, GALNT16, GALNT6, GALNT7, GLT8D2, HTR2C, IPPK, LPAR1, RETREG3, RIC3, RXFP4, RXYLT1, SLC39A4, SLC39A9, SPPL2B, SRPRB, ST3GAL1, TPTE2,
TRARG1, UXS1
